Organism: Sus scrofa
Source: Gene Ontology annotations
Aspect: molecular function
Evidence codes: IEA electronic annotation

Genes annotated directly (1):
- RPS6KA5 (ribosomal protein S6 kinase A5): enables, IEA

GO term: histone H2AS1 kinase activity
Catalysis of the reaction: histone H2A-serine (position 1) + ATP = histone H2A-phosphoserine (position 1) + ADP. This reaction is the addition of a phosphate group to the serine residue at position 1 of histone H2A.
Identifier: GO:0044024
Synonyms: histone kinase activity (H2A-S1 specific); histone serine kinase activity (H2A-S1 specific); histone-serine kinase activity (H2A-S1 specific)
Parent terms: is a protein serine/threonine kinase activity; is a histone H2A kinase activity
